Organism: Homo sapiens
Source: Enrichr library Rummagene signatures
Set type: gene sets mined from supplementary tables of open-access papers
Resource: https://rummagene.com/

Labelled up (138):
P3H1, ADCY4, MYO1E, NRBP2, SRSF11, SLC5A6, CFB, COL4A3, GATAD1, ECSCR, ABHD3, POLE, RBFOX2, COL1A2, SAMD8, CDC14C, RFLNB, PI4K2B, ANKRD50, PPP1R18, PCOLCE, EMCN, CDH5, SELENON, CHRD,
WSB1, FAM91A1, SIRAL2, TFAP4, CDC14B, SREK1, PZP, UAP1L1, AMDHD2, ZNF629, TMEM184B, THY1, MCTP1, CCDC88C, TRIM25, SGSH, GATD1, PTGFR, BGN, LUC7L3, NCS1, GNG11, LRRC30, ABCA1, PLP2,
ACTG2, ADAMTS2, COL5A3, DSEL, TSPAN15, ORAI2, ANGPTL4, A2M, CCDC14, AP5Z1, VCAN, GRAMD1B, HPS4, EML3, CIC, BTAF1, SHE, ARHGAP27, COL5A1, UCP3, CREBZF, TXLNA, TIAM2, PAMR1, RUNX1,
ELK3, TCN2, ROBO4, NEURL1B, MGAT3, PLXND1, ARHGEF2, APLNR, UGGT2, PSD3, VCAM1, ACCS, TSPAN13, COL3A1, MAP3K2, CYP26B1, HNRNPU, PRCP, MYO10, GUCY1B1, FBLIM1, LENG8, CNN1, ITGA1, TMEM214,
MYO15B, KSR1, RUFY3, PHLDA1, MZF1, EHD2, HMCN1, SRPX, KCNN3, EOGT, ARSA, SRSF5, MAPK8IP3, CALHM5, NABP1, HPS3, FST, TNC, BAX, INPP5B, KIF9, RFX3, ITGA3, TMED3, TMEM165,
SFPQ, IFFO1, PXDN, SGSM2, PLCE1, CLDN5, ESCO1, DDX17, LOX, PLOD3, GAK, ANGPT2, TMEM176A

Set: PMC6503873-aging-11-101904-s002.xlsx-Y Vs O CON-Unique Elderly Up-Regulated
Study: PMC6503873
